CCDC197 (Homo sapiens): relations recorded in curated interaction databases

CCDC197 interacts with BEX2 (IntAct/BioGRID) [PMID 32296183]; C1orf216 (IntAct/BioGRID) [PMID 25416956, 32296183]; CCDC146 (IntAct/BioGRID) [PMID 32296183]; CCHCR1 (IntAct/BioGRID) [PMID 32296183]; CFTR (IntAct) [PMID 35156780]; CYTH4 (IntAct/BioGRID) [PMID 32296183]; DISC1 (IntAct/BioGRID) [PMID 32296183]; FMNL2 (BioGRID) [PMID 32296183]; KRT3 (IntAct/BioGRID) [PMID 32296183]; KRT75 (IntAct/BioGRID) [PMID 32296183]; LCA5L (IntAct/BioGRID) [PMID 32296183]; NTAQ1 (IntAct/BioGRID) [PMID 32296183]; NXF1 (IntAct/BioGRID) [PMID 32296183]; RUNX1T1 (IntAct/BioGRID) [PMID 32296183]; SKA1 (IntAct/BioGRID/HPRD) [PMID 16189514]; SMARCD1 (IntAct/BioGRID) [PMID 32296183]; TXN2 (IntAct/BioGRID) [PMID 32296183]; USHBP1 (IntAct/BioGRID) [PMID 32296183]; WASHC3 (IntAct/BioGRID) [PMID 32296183].